Drugs and their targets in the Therapeutic Target Database (DSigDB)
Organism: Homo sapiens

CHEMBL376787: inhibitor of PDGFRB, FLT3
CHEMBL226417: inhibitor of PDGFRB, FLT3
BX-201: inhibitor of PDPK1
SU-6689: inhibitor of PDPK1
AMP-PCP: inhibitor of PDXK, INSR
4-Phospho-D-erythronate: inhibitor of PGD
(2R)-2-Methyl-4,5-dideoxy: inhibitor of PGD
6-phosphogluconic acid: inhibitor of PGD
AGN-PC-0BEOS7: inhibitor of PGD
GHRP-2: agonist of GHSR; inhibitor of PGD
R 7334: drug s of PGF
ETHYNODIOL DIACETATE: drug s of PGR
mifepristone: antagonist of PGR; drug s of PGR
CHEMBL1083754: inhibitor of PGR
CHEMBL1093774: inhibitor of PGR
17-Ethynyl-17-hydroxyestr-4-en-3-one: agonist of PGR; drug s of PGR
Ulipristal acetate: inhibitor of PGR
CHEMBL117187: inhibitor of PGR
Ulipristal: modulator of PGR; drug s of PGR
CHEMBL350283: inhibitor of PGR
DNC009273: inhibitor of PGR
Santoflex B: inhibitor of PGR
DESOGESTREL: modulator of PGR; drug s of PGR
medroxyprogesterone: agonist of PGR; drug s of PGR
Levonorgestrel: agonist of PGR; drug s of PGR
Medroxyprogesterone acetate: drug s of PGR
Asoprisnil: modulator of PGR; drug s of PGR
NORGESTIMATE: agonist of PGR; drug s of PGR
Telaprevir: antagonist of PGR
CHEMBL315445: inhibitor of PGR
CHEMBL1084705: inhibitor of PGR
megestrol: drug s of PGR
CHEMBL270909: inhibitor of PGR
ETONOGESTREL: drug s of PGR
dydrogesterone: agonist of PGR; drug s of PGR
Lecanindole D: inhibitor of PGR
3-Phenyl-1-propylquinazoline-2,4(1H,3H)-dione: inhibitor of PGR
CHEMBL1093602: inhibitor of PGR
5,N-Dihydroxythalidomide: inhibitor of PGR
CHEMBL566982: inhibitor of PGR
